pyrophosphatase activity (GO:0016462)
Homo sapiens, miEAA, GO Annotations indirect mature

microRNAs (8):
hsa-miR-204-5p hsa-miR-3202 hsa-miR-6821-5p hsa-miR-3190-3p hsa-miR-4533 hsa-miR-6853-5p hsa-miR-186-5p hsa-miR-4493
